skn-1 (BZIP domain-containing protein;Protein skinhead-1) (part 3 of 6)
Caenorhabditis elegans, TF2DNA, genes with a predicted binding site upstream

Predicted targets, continued:
F49E12.10, F49E12.12, F49E12.7, F49E12.8, F49E2.2, F49E2.5, F49E8.7, F49F1.10, F49F1.11, F49F1.12, F49F1.14, F49F1.5, F49F1.8, F49H12.2, F49H12.3, F49H12.4, F49H12.7, F49H6.12, F49H6.15, F49H6.17, F49H6.5, F49H6.8, F52A8.1, F52A8.3, F52B10.3,
F52B11.2, F52B5.2, F52B5.7, F52C12.6, F52C6.12, F52C6.13, F52C6.14, F52C6.2, F52C6.3, F52C6.4, F52C9.3, F52D1.2, F52D10.4, F52D10.6, F52D2.12, F52D2.7, F52E1.14, F52E1.17, F52E1.2, F52E1.3, F52E1.5, F52E10.3, F52E10.4, F52E4.5, F52F10.2,
F52F12.8, F52F12.9, F52G2.3, F52G3.1, F52G3.3, F52G3.4, F52H2.1, F52H2.15, F52H2.3, F52H3.6, F53A10.2, F53A2.1, F53A2.3, F53A2.9, F53A3.1, F53A9.1, F53A9.6, F53A9.7, F53A9.8, F53B1.2, F53B1.3, F53B1.8, F53B1.9, F53B2.1, F53B2.5,
F53B2.8, F53B3.3, F53B3.5, F53B3.6, F53B6.13, F53B6.4, F53B6.5, F53B6.7, F53B7.4, F53C11.1, F53C11.4, F53C11.5, F53C3.1, F53C3.11, F53C3.3, F53C3.4, F53C3.5, F53C3.6, F53C3.7, F53C3.8, F53E10.1, F53E10.3, F53E10.5, F53E10.6, F53E4.1,
F53E4.2, F53F1.2, F53F1.3, F53F1.4, F53F1.6, F53F10.1, F53F10.8, F53F4.11, F53F4.12, F53F4.15, F53F4.16, F53F4.18, F53F4.4, F53F8.5, F53F8.6, F53G12.11, F53G12.13, F53G12.4, F53G12.9, F53G2.2, F53G2.3, F53H1.3, F53H1.4, F53H2.1, F53H2.3,
F53H4.2, F53H4.4, F53H4.6, F53H8.3, F54A3.2, F54A3.5, F54A3.6, F54B11.11, F54B11.5, F54B11.7, F54B11.8, F54B3.1, F54B3.2, F54B3.4, F54B8.1, F54B8.4, F54C1.1, F54C1.6, F54C1.8, F54C4.4, F54C8.1, F54C8.6, F54C9.14, F54C9.3, F54C9.7,
F54C9.9, F54D1.1, F54D1.6, F54D10.4, F54D10.5, F54D10.7, F54D10.9, F54D11.4, F54D12.1, F54D12.10, F54D12.11, F54D12.2, F54D12.4, F54D12.7, F54D12.9, F54D5.15, F54D5.17, F54D5.2, F54D5.23, F54D5.3, F54D5.4, F54D5.7, F54D5.9, F54D8.6, F54E2.1,
F54E2.2, F54E2.4, F54E2.5, F54E4.2, F54E4.4, F54E7.6, F54E7.9, F54F11.1, F54F12.1, F54F12.2, F54F2.6, F54F2.7, F54F2.9, F54F7.10, F54F7.2, F54F7.3, F54F7.6, F54F7.9, F54G2.1, F54G2.2, F54H12.2, F54H12.4, F54H12.5, F54H12.7, F54H12.8,
F54H5.2, F54H5.3, F54H5.5, F55A11.11, F55A11.4, F55A11.6, F55A11.7, F55A11.8, F55A12.2, F55A12.6, F55A3.6, F55A3.7, F55A4.3, F55A4.4, F55A4.7, F55B11.2, F55B11.3, F55B11.4, F55B11.7, F55B12.10, F55B12.2, F55C10.5, F55C12.4, F55C12.6, F55C5.10,
F55C9.11, F55C9.14, F55C9.15, F55C9.3, F55C9.6, F55D1.1, F55D10.4, F55D12.1, F55D12.2, F55D12.5, F55D12.6, F55E10.1, F55E10.4, F55E10.5, F55F1.2, F55F3.4, F55F8.2, F55F8.3, F55F8.7, F55G1.1, F55G1.6, F55G1.7, F55G11.1, F55G11.2, F55G11.6,
F55G11.7, F55G11.8, F55G7.1, F55G7.3, F55G7.4, F55G7.5, F55H12.2, F55H12.3, F55H12.4, F55H2.5, F55H2.7, F55H2.8, F56A11.4, F56A11.6, F56A4.10, F56A4.12, F56A4.2, F56A4.3, F56A4.4, F56A4.5, F56A4.6, F56A6.5, F56A8.3, F56A8.4, F56A8.8,
F56A8.9, F56B3.11, F56B3.3, F56B3.4, F56B3.9, F56B6.6, F56C11.3, F56C11.5, F56C3.1, F56C3.10, F56C3.3, F56C3.4, F56C3.7, F56C3.8, F56C3.9, F56C4.1, F56C4.2, F56C4.4, F56C9.10, F56C9.3, F56C9.6, F56C9.8, F56D1.1, F56D2.2, F56D2.3,
F56D2.5, F56D2.8, F56D3.1, F56D5.2, F56D5.3, F56D5.6, F56D5.9, F56D6.11, F56D6.12, F56D6.13, F56D6.14, F56D6.6, F56D6.8, F56D6.9, F56F10.2, F56F11.1, F56F11.2, F56F11.4, F56F4.4, F56F4.8, F56G4.6, F56H1.10, F56H1.3, F56H11.2, F56H11.6,
F56H6.1, F56H6.13, F56H6.2, F56H6.3, F56H6.4, F56H6.9, F56H9.2, F56H9.6, F57A10.2, F57A10.4, F57A8.1, F57A8.10, F57A8.6, F57B1.1, F57B1.5, F57B1.6, F57B1.8, F57B1.9, F57B10.8, F57B7.2, F57B9.1, F57B9.8, F57C12.2, F57C2.5, F57C7.4,
F57C9.4, F57C9.6, F57E7.2, F57E7.4, F57F4.1, F57F4.2, F57F5.3, F57G12.2, F57G4.1, F57G4.10, F57G4.11, F57G8.7, F57G9.7, F57H12.6, F58A3.3, F58A4.1, F58A4.2, F58A4.6, F58A6.1, F58A6.2, F58A6.5, F58A6.9, F58B3.4, F58B3.6, F58B4.2,
F58B4.5, F58B4.6, F58B4.7, F58B6.1, F58D12.1, F58D12.3, F58D12.5, F58D2.5, F58D5.3, F58D5.5, F58D5.6, F58D5.7, F58D5.8, F58D5.9, F58E1.13, F58E2.2, F58E2.3, F58E2.4, F58E6.11, F58E6.13, F58E6.4, F58E6.5, F58E6.6, F58E6.8, F58F12.1,
F58F12.2, F58F12.3, F58F6.3, F58F6.5, F58F6.6, F58F9.1, F58F9.10, F58F9.11, F58F9.4, F58F9.6, F58F9.8, F58F9.9, F58G1.13, F58G1.2, F58G1.7, F58G1.8, F58G1.9, F58G6.3, F58G6.7, F58H1.2, F58H1.5, F58H1.6, F58H1.7, F58H10.1, F58H7.1,
F59A1.12, F59A1.13, F59A1.15, F59A1.16, F59A1.6, F59A2.2, F59A2.5, F59A3.10, F59A3.12, F59A3.2, F59A3.7, F59A3.8, F59A6.10, F59A6.12, F59A6.3, F59A6.4, F59A7.11, F59A7.12, F59A7.2, F59A7.5, F59A7.7, F59A7.8, F59B1.2, F59B1.6, F59B10.2,
F59B10.3, F59B10.4, F59B10.6, F59B2.12, F59B2.14, F59B2.15, F59B2.3, F59B2.9, F59B8.1, F59C12.3, F59C6.12, F59C6.16, F59C6.18, F59C6.3, F59D12.3, F59E11.2, F59E11.5, F59E11.6, F59E11.7, F59E12.1, F59E12.3, F59E12.6, F59E12.8, F59E12.9, F59F3.6,
F59F4.3, F59F5.3, F59F5.4, F59F5.5, F59F5.7, F59G1.4, F59H6.14, F59H6.2, F59H6.3, faah-1, faah-2, faah-3, faah-5, fah-1, fahd-1, famh-136, famp-1, far-2, far-3, far-4, far-5, far-6, far-7, far-8, fard-1,
farl-11, fars-1, fars-2, fars-3, fask-1, fasn-1, fat-1, fat-2, fat-3, fat-4, fat-5, fat-6, fat-7, fath-1, fau-1, fax-1, faxc-1, faxc-2, fbf-1, fbf-2, fbl-1, fbn-1, fbp-1, fbxa-1, fbxa-10,
fbxa-100, fbxa-101, fbxa-102, fbxa-103, fbxa-104, fbxa-105, fbxa-106, fbxa-11, fbxa-111, fbxa-112, fbxa-113, fbxa-114, fbxa-115, fbxa-116, fbxa-118, fbxa-120, fbxa-125, fbxa-126, fbxa-127, fbxa-128, fbxa-13, fbxa-133, fbxa-134, fbxa-135, fbxa-136,
fbxa-137, fbxa-138, fbxa-139, fbxa-14, fbxa-141, fbxa-142, fbxa-143, fbxa-144, fbxa-147, fbxa-148, fbxa-149, fbxa-150, fbxa-151, fbxa-153, fbxa-154, fbxa-155, fbxa-156, fbxa-157, fbxa-158, fbxa-16, fbxa-160, fbxa-161, fbxa-164, fbxa-166, fbxa-167,
fbxa-168, fbxa-169, fbxa-17, fbxa-170, fbxa-171, fbxa-172, fbxa-174, fbxa-179, fbxa-18, fbxa-182, fbxa-184, fbxa-185, fbxa-188, fbxa-189, fbxa-19, fbxa-190, fbxa-192, fbxa-194, fbxa-195, fbxa-196, fbxa-197, fbxa-199, fbxa-200, fbxa-202, fbxa-203,
fbxa-206, fbxa-208, fbxa-209, fbxa-210, fbxa-211, fbxa-213, fbxa-214, fbxa-215, fbxa-216, fbxa-219, fbxa-22, fbxa-220, fbxa-221, fbxa-222, fbxa-223, fbxa-224, fbxa-25, fbxa-26, fbxa-27, fbxa-28, fbxa-3, fbxa-31, fbxa-32, fbxa-35, fbxa-36,
fbxa-38, fbxa-39, fbxa-4, fbxa-42, fbxa-43, fbxa-44, fbxa-45, fbxa-48, fbxa-5, fbxa-50, fbxa-51, fbxa-52, fbxa-53, fbxa-54, fbxa-56, fbxa-58, fbxa-59, fbxa-6, fbxa-60, fbxa-61, fbxa-62, fbxa-66, fbxa-67, fbxa-7, fbxa-71,
fbxa-72, fbxa-73, fbxa-74, fbxa-75, fbxa-76, fbxa-77, fbxa-78, fbxa-80, fbxa-81, fbxa-82, fbxa-83, fbxa-84, fbxa-85, fbxa-86, fbxa-88, fbxa-89, fbxa-9, fbxa-90, fbxa-94, fbxa-95, fbxa-98, fbxa-99, fbxb-10, fbxb-100, fbxb-101,
fbxb-102, fbxb-103, fbxb-104, fbxb-105, fbxb-106, fbxb-107, fbxb-108, fbxb-11, fbxb-114, fbxb-116, fbxb-117, fbxb-119, fbxb-13, fbxb-16, fbxb-17, fbxb-20, fbxb-24, fbxb-25, fbxb-26, fbxb-29, fbxb-30, fbxb-31, fbxb-32, fbxb-33, fbxb-34,
fbxb-35, fbxb-36, fbxb-38, fbxb-39, fbxb-41, fbxb-42, fbxb-43, fbxb-44, fbxb-45, fbxb-47, fbxb-48, fbxb-49, fbxb-5, fbxb-50, fbxb-51, fbxb-52, fbxb-53, fbxb-54, fbxb-55, fbxb-56, fbxb-60, fbxb-61, fbxb-63, fbxb-64, fbxb-65,
fbxb-66, fbxb-67, fbxb-68, fbxb-69, fbxb-70, fbxb-71, fbxb-72, fbxb-74, fbxb-75, fbxb-76, fbxb-77, fbxb-78, fbxb-79, fbxb-8, fbxb-80, fbxb-81, fbxb-82, fbxb-84, fbxb-85, fbxb-86, fbxb-87, fbxb-88, fbxb-9, fbxb-90, fbxb-92,
fbxb-93, fbxb-97, fbxb-98, fbxb-99, fbxc-1, fbxc-10, fbxc-11, fbxc-12, fbxc-15, fbxc-16, fbxc-17, fbxc-18, fbxc-19, fbxc-2, fbxc-20, fbxc-22, fbxc-23, fbxc-24, fbxc-25, fbxc-27, fbxc-28, fbxc-29, fbxc-3, fbxc-30, fbxc-31,
fbxc-32, fbxc-33, fbxc-35, fbxc-36, fbxc-37, fbxc-38, fbxc-39, fbxc-4, fbxc-43, fbxc-44, fbxc-45, fbxc-47, fbxc-48, fbxc-49, fbxc-5, fbxc-50, fbxc-52, fbxc-53, fbxc-54, fbxc-55, fbxc-8, fbxc-9, fbxl-1, fbxl-2, fbxl-3,
fbxl-4, fbxl-5, fbxo-11.2, fce-1, fcho-1, fcmt-1, fcp-1, fdgt-1, fdgt-2, fdps-1, fdr-1, fdx-2, fecl-1, fem-1, fem-3, fer-1, ferl-1, fezf-1, fhip-1, fhod-1, fib-1, fic-1, figl-1, figo-1, fil-2,
fip-1, fip-2, fip-3, fip-4, fip-5, fip-6, fip-7, fipr-1, fipr-10, fipr-11, fipr-12, fipr-13, fipr-14, fipr-15, fipr-16, fipr-17, fipr-18, fipr-19, fipr-2, fipr-21, fipr-22, fipr-23, fipr-24, fipr-25, fipr-26,
fipr-27, fipr-28, fipr-3, fipr-4, fipr-5, fipr-6, fipr-7, fipr-8, fipr-9, fis-1, fis-2, fitm-2, fkb-2, fkb-4, fkb-5, fkb-6, fkb-7, fkb-8, fkh-10, fkh-2, fkh-4, fkh-5, fkh-7, flad-1, flap-1,
flcn-1, flh-1, flh-2, flh-3, fli-1, fln-1, fln-2, flor-1, flp-1, flp-10, flp-11, flp-12, flp-13, flp-14, flp-15, flp-16, flp-17, flp-19, flp-2, flp-20, flp-21, flp-22, flp-23, flp-24, flp-26,
flp-27, flp-3, flp-33, flp-4, flp-5, flp-6, flp-7, flp-8, flp-9, flr-1, flr-4, fmi-1, fmo-1, fmo-2, fmo-3, fmo-5, fnci-1, fnip-2, fnta-1, fntb-1, fog-1, fog-2, fog-3, folr-1, folt-1,
folt-2, folt-3, fos-1, fox-1, fozi-1, fpn-1.2, fpn-1.3, fre-1, frh-1, frk-1, frl-1, frm-1, frm-10, frm-2, frm-3, frm-5.1, frm-5.2, frm-7, frm-8, frpr-1, frpr-10, frpr-11, frpr-12, frpr-13, frpr-14,
frpr-15, frpr-16, frpr-17, frpr-18, frpr-2, frpr-21, frpr-3, frpr-4, frpr-5, frpr-6, frpr-7, frpr-8, frpr-9, fshr-1, fsn-1, ftr-1, ftt-2, fubl-1, fubl-2, fubl-3, fubl-4, fut-1, fut-2, fut-3, fut-4,
fut-5, fut-6, fut-8, fzo-1, fzr-1, fzy-1, gad-1, gadr-1, gadr-3, gadr-4, gadr-5, gakh-1, gale-1, galt-1, gap-1, gap-2, gap-3, gar-2, gar-3, garr-1, gas-1, gasr-8, gba-1, gba-2, gba-3,
gba-4, gbas-1, gbb-1, gbf-1, gbh-1, gbh-2, gcc-1, gck-1, gck-2, gck-3, gck-4, gcl-1, gclm-1, gcn-1, gcn-2, gcna-1, gcp-2.1, gcp-2.2, gcp-2.3, gcs-1, gcsh-1, gcsh-2, gcst-1, gcy-1, gcy-11,
gcy-13, gcy-14, gcy-15, gcy-17, gcy-18, gcy-19, gcy-21, gcy-22, gcy-23, gcy-25, gcy-28, gcy-29, gcy-3, gcy-33, gcy-35, gcy-4, gcy-5, gcy-6, gcy-7, gcy-8, gcy-9, gda-1, gda-2, gdi-1, gegf-1,
gei-1, gei-13, gei-14, gei-17, gei-18, gei-6, gem-1, gem-4, gen-1, ger-1, gex-2, gex-3, gex-4, gex-5, gfat-2, gfi-1, gfi-2, gfi-3, gfl-1, gfm-1, gfrp-1, ghi-1, gid-2, gid-7, gid-8,
gip-1, gip-2, gipc-2, gkow-1, gla-3, glam-1, glam-2, glam-3, glam-4, glam-5, glb-1, glb-10, glb-11, glb-12, glb-14, glb-15, glb-16, glb-17, glb-18, glb-19, glb-2, glb-21, glb-22, glb-23, glb-24,
glb-25, glb-26, glb-27, glb-29, glb-30, glb-31, glb-32, glb-33, glb-34, glb-4, glb-5, glb-8, glc-1, glc-2, glc-3, glc-4, glct-2, glct-3, glct-4, glct-5, glct-6, gld-3, gld-4, gldc-1, gldi-10,
gldi-11, gldi-2, gldi-3, gldi-4, gldi-5, gldi-6, gldi-7, gldi-9, glel-1, glf-1, glh-2, glit-1, gln-1, gln-5, glna-1, glna-2, glna-3, glo-1, glo-2, glo-3, glo-4, glp-1, glp-4, glr-1, glr-10,
glr-2, glr-3, glr-4, glr-5, glr-7, glr-8, glr-9, glrx-10, glrx-21, glrx-22, glrx-3, glt-1, glt-3, glt-4, glt-5, glt-6, glt-7, gly-1, gly-12, gly-13, gly-14, gly-15, gly-16, gly-17, gly-18,
gly-19, gly-2, gly-20, gly-21, gly-3, gly-4, gly-5, gly-6, gly-7, gly-8, gly-9, gmap-2, gmd-2, gmeb-1, gmeb-2, gmeb-3, gmps-1, gna-1, gna-2, gnrr-1, gnrr-2, gnrr-3, gnrr-6, gnrr-7, goa-1,
golg-2, golg-4, golg-5, gon-14, gon-2, gop-1, gop-2, gop-3, gos-28, got-1.1, got-1.3, got-2.1, got-2.2, gpa-1, gpa-10, gpa-11, gpa-12, gpa-13, gpa-14, gpa-15, gpa-16, gpa-17, gpa-18, gpa-2, gpa-3,
gpa-4, gpa-5, gpa-6, gpa-7, gpa-8, gpa-9, gpap-1, gpb-1, gpb-2, gpc-1, gpch-1, gpcp-1, gpcp-2, gpd-1, gpd-2, gpd-4, gpdh-2, gpdh-3, gphr-1, gphr-2, gpi-1, gpla-1, gpn-1, gpr-1, gpr-158,
gpr-2, gpx-1, gpx-2, gpx-4, gpx-5, gpx-6, gpx-7, gpx-8, gras-1, grd-1, grd-10, grd-11, grd-12, grd-13, grd-14, grd-15, grd-16, grd-2, grd-3, grd-5, grd-8, grd-9, grdn-1, grif-1, grk-2,
grl-1, grl-11, grl-13, grl-14, grl-15, grl-17, grl-18, grl-19, grl-2, grl-21, grl-23, grl-25, grl-26, grl-28, grl-29, grl-4, grl-5, grl-6, grl-7, grl-9, grld-1, gro-1, grp-1, grsp-2, grsp-4,
grwd-1, gsa-1, gsk-3, gskl-2, gsp-1, gsp-2, gsp-3, gsp-4, gspd-1, gsr-1, gss-1, gst-1, gst-10, gst-11, gst-12, gst-13, gst-14, gst-15, gst-16, gst-18, gst-19, gst-2, gst-20, gst-21, gst-22,
gst-23, gst-26, gst-27, gst-29, gst-3, gst-30, gst-31, gst-32, gst-34, gst-35, gst-36, gst-37, gst-38, gst-39, gst-4, gst-40, gst-41, gst-43, gst-44, gst-5, gst-6, gst-7, gst-8, gst-9, gstk-1,
gstk-2, gsto-1, gsto-2, gsy-1, gta-1, gtap-1, gtbp-1, gtf-2A2, gtf-2F1, gtf-2F2, gtf-2H2C, gtf-2H3, gtf-2H5, gtl-1, gtl-2, gtnt-1, gtnt-10, gtnt-11, gtnt-12, gtnt-13, gtnt-14, gtnt-16, gtnt-17, gtnt-18, gtnt-19,
gtnt-2, gtnt-20, gtnt-23, gtnt-24, gtnt-25, gtnt-27, gtnt-28, gtnt-3, gtnt-30, gtnt-31, gtnt-32, gtnt-33, gtnt-34, gtnt-35, gtnt-36, gtnt-37, gtnt-38, gtnt-39, gtnt-4, gtnt-42, gtnt-43, gtnt-44, gtnt-45, gtnt-46, gtnt-47,
gtnt-48, gtnt-5, gtnt-50, gtnt-51, gtnt-52, gtnt-53, gtnt-54, gtnt-56, gtnt-58, gtnt-6, gtnt-7, gtnt-8, gtnt-9, gtr-1, gtsf-1, guk-1, gur-3, gur-4, gur-5, gut-2, gyf-1, gyg-1, H01G02.1, H01G02.4, H01M10.2,
H02F09.2, H02F09.3, H03E18.1, H03G16.1, H03G16.5, H03G16.6, H04D03.2, H04D03.4, H04J21.1, H04M03.11, H04M03.12, H04M03.3, H05C05.1, H05C05.3, H05C05.4, H05L14.1, H05L14.2, H05O09.3, H06A10.1, H06H21.11, H06H21.36, H06H21.8, H06I04.3, H06I04.5, H06I04.6,
H08J11.2, H08J19.1, H08M01.1, H09F14.1, H09G03.1, H10D12.2, H10D18.1, H10D18.6, H10E21.1, H10E21.4, H11E01.2, H11E01.3, H12D21.10, H12D21.11, H12D21.2, H12D21.3, H12D21.6, H12D21.9, H12I13.1, H12I13.2, H12I13.3, H12I13.5, H12I13.6, H12I19.115, H12I19.116,
H12I19.8, H13N06.2, H13N06.7, H14A12.3, H14A12.5, H14E04.2, H14E04.3, H14E04.4, H14N18.2, H14N18.4, H16D19.3, H17B01.2, H18N23.2, H19J13.2, H20E11.1, H20E11.2, H20E11.3, H20J04.1, H20J04.4, H20J04.6, H20J04.7, H21P03.10, H23L24.1, H23N18.6, H24K24.2,
H25K10.1, H25K10.2, H25K10.4, H25P06.5, H25P19.1, H27A22.1, H28G03.2, H29C22.1, H31B20.1, H31B20.2, H31G24.1, H31G24.3, H32C10.1, H32K16.2, H34I24.1, H34I24.2, H35B03.1, H35B03.2, H35N09.1, H37A05.2, H38K22.4, H38K22.6, H38K22.7, H39E20.1, H39E23.2,
H39E23.3, H40L08.1, H40L08.3, H41C03.2, H41C03.3, H42K12.3, H43E16.1, H43I07.1, hacd-1, hach-1, hadb-1, haf-1, haf-3, haf-4, haf-6, haf-7, haf-8, hal-3, haly-1, ham-1, ham-2, ham-3, hap-1, haps-1, har-1,
har-2, hars-1, hasp-2, hat-1, hbl-1, hch-1, hcp-1, hcp-4, hda-1, hda-11, hda-2, hda-3, hda-4, hda-5, hda-6, hdl-1, hdl-2, hecd-1, hecw-1, helq-1, hen-1, henn-1, her-1, herc-1, herd-1,
heri-1, hex-1, hex-2, hex-3, hex-4, hex-5, hgap-1, hgap-2, hgo-1, hgrs-1, hhat-2, hic-1, hid-1, hif-1, hil-1, hil-2, hil-3, hil-4, hil-5, hil-7, hil-8, him-1, him-10, him-14, him-17,
him-18, him-19, him-3, him-4, him-5, him-6, him-8, hinf-1, hint-1, hint-3, hip-1, hir-1, his-1, his-10, his-13, his-14, his-15, his-16, his-17, his-18, his-19, his-2, his-20, his-21, his-22,
his-24, his-25, his-26, his-27, his-28, his-3, his-31, his-32, his-34, his-35, his-37, his-39, his-4, his-42, his-44, his-45, his-46, his-48, his-49, his-5, his-50, his-51, his-52, his-53, his-54,
his-55, his-56, his-6, his-61, his-62, his-63, his-64, his-70, his-71, his-73, his-74, his-9, hizr-1, hlb-1, hlh-1, hlh-11, hlh-12, hlh-13, hlh-14, hlh-16, hlh-17, hlh-19, hlh-25, hlh-26, hlh-27,
hlh-28, hlh-3, hlh-31, hlh-32, hlh-33, hlh-34, hlh-4, hlh-6, hlh-8, hmbx-1, hmg-1.1, hmg-12, hmg-3, hmg-4, hmg-5, hmg-6, hmgr-1, hmgs-1, hmit-1.1, hmit-1.2, hmit-1.3, hmp-1, hmp-2, hmr-1, hmt-1,
hnd-1, hog-1, homt-1, hop-1, hosl-1, hot-1, hot-2, hot-3, hot-4, hot-6, hot-7, hot-8, hot-9, hpa-1, hpa-2, hpd-1, hphd-1, hpk-1, hpl-2, hpo-11, hpo-12, hpo-13, hpo-15, hpo-19, hpo-2,
hpo-25, hpo-28, hpo-29, hpo-31, hpo-32, hpo-33, hpo-35, hpo-36, hpo-38, hpo-39, hpo-6, hpo-7, hpo-8, hpo-9, hpr-17, hprt-1, hpx-2, hrde-1, hrde-2, hrde-4, hrdl-1, hrg-1, hrg-10, hrg-11.2, hrg-11.3,
hrg-11.4, hrg-13, hrg-14, hrg-3, hrg-4, hrg-5, hrg-6, hrg-7, hrpc-1, hrpf-1, hrpf-2, hrpk-1, hrpl-1, hrpr-1, hrpu-1, hrpu-2, hsb-1, hsd-3, hse-5, hsp-1, hsp-110, hsp-12.1, hsp-12.2, hsp-12.6, hsp-16.1,
hsp-16.11, hsp-16.20, hsp-16.21, hsp-16.48, hsp-16.49, hsp-17, hsp-43, hsp-6, hsp-60, hsp-70, hsp-75, hsp-90, hsr-9, hst-1, hst-2, hst-3.1, hst-3.2, htas-1, htip-2, htp-1, htp-2, htrl-1, htt-1, htz-1, hum-1,
hum-10, hum-2, hum-4, hum-5, hum-8, hus-1, hut-1, hxk-2, hxk-3, hyl-1, hyl-2, hyls-1, hzl-1, iars-1, iars-2, icap-1, icd-1, icd-2, icl-1, icln-1, icmt-1, icp-1, icpp-55, ida-1, idh-1,
idh-2, idha-1, idhb-1, idhg-2, idi-1, idpa-2, idpa-3, idpb-1, idpb-2, idpb-3, idpb-4, idpb-5, idpc-1, idpc-2, idpc-4, idpc-7, idpp-10, idpp-12, idpp-13, idpp-14, idpp-15, idpp-2, idpp-3, idpp-4, idpp-5,
idpp-6, idpp-7, ifa-1, ifas-1, ifas-2, ifas-3, ifb-1, ifb-2, ifbp-1, ifc-2, ifd-1, ifd-2, ife-1, ife-2, ife-3, ifet-1, iff-1, iff-2, iffb-1, ifg-1, ifo-1, ift-139, ift-43, ift-74, ift-81,
ifta-1, ifta-2, ify-1, igcm-1, igcm-2, igcm-3, igdb-1, igdb-2, igdb-3, igeg-1, iglr-1, iglr-2, iglr-3, ikb-1, ikke-1, ilc-17.1, ilcr-1, ilcr-2, ile-1, ile-2, ilkp-1, ilys-2, ilys-3, ilys-5, ilys-6,
ima-1, ima-2, ima-3, imb-1, imb-2, imb-3, immp-2, immt-1, immt-2, imp-1, imph-1, ina-1, inft-2, ing-3, inpp-1, inpp-4B, ins-1, ins-10, ins-11, ins-12, ins-14, ins-18, ins-19, ins-20, ins-21,
ins-22, ins-23, ins-25, ins-26, ins-27, ins-29, ins-3, ins-30, ins-31, ins-32, ins-35, ins-36, ins-37, ins-38, ins-39, ins-4, ins-5, ins-6, ins-7, ins-8, ins-9, insc-1, inso-1, intk-1, ints-1,
ints-11, ints-13, ints-2, ints-4, ints-5, ints-7, ints-9, inx-1, inx-10, inx-11, inx-12, inx-13, inx-14, inx-15, inx-16, inx-17, inx-18, inx-19, inx-20, inx-21, inx-22, inx-3, inx-5, inx-6, inx-8,
inx-9, ipgm-1, ipla-2, ipla-3, ipla-4, ipla-5, ipmk-1, ipp-5, ippk-1, ire-1, irg-1, irg-2, irg-3, irg-4, irg-5, irg-6, irg-7, irk-1, irk-2, irk-3, irld-10, irld-11, irld-12, irld-13, irld-14,
irld-15, irld-16, irld-17, irld-19, irld-2, irld-20, irld-22, irld-23, irld-24, irld-25, irld-26, irld-27, irld-28, irld-29, irld-3, irld-30, irld-31, irld-32, irld-34, irld-35, irld-36, irld-38, irld-39, irld-40, irld-41,
irld-43, irld-45, irld-46, irld-47, irld-48, irld-49, irld-5, irld-50, irld-51, irld-52, irld-53, irld-55, irld-56, irld-58, irld-59, irld-6, irld-60, irld-61, irld-62, irld-63, irld-66, irld-67, irld-7, irld-8, irld-9,
irx-1, iscu-1, isp-1, ist-1, istr-1, isw-1, isy-1, itm-2, itr-1, itsn-1, itx-1, ivns-1, ivph-3, jac-1, jamp-1, jbts-14, JC8.16, jip-1, jkk-1, jmjd-1.2, jmjd-2, jmjd-3.1, jmjd-3.2, jmjd-3.3, jmjd-4,
jmjd-5, jnk-1, josd-1, jph-1, jtr-1, jun-1, K01A11.1, K01A11.3, K01A12.2, K01A12.4, K01A2.12, K01A2.4, K01A2.5, K01A2.6, K01A2.9, K01A6.4, K01A6.5, K01A6.8, K01B6.3, K01B6.4, K01C8.2, K01D12.1, K01D12.10, K01D12.15, K01D12.5,
K01D12.7, K01D12.8, K01D12.9, K01F9.2, K01G12.3, K01G5.10, K02A2.1, K02B12.2, K02B12.6, K02B2.6, K02B9.3, K02C4.2, K02C4.5, K02D10.1, K02D10.2, K02D10.3, K02D10.4, K02D10.8, K02D3.1, K02D3.2, K02E10.4, K02E11.10, K02E11.3, K02E11.6, K02E11.7,
K02E11.9, K02E2.1, K02E2.11, K02E2.6, K02E2.7, K02E2.8, K02E7.1, K02E7.10, K02E7.11, K02E7.12, K02E7.4, K02E7.6, K02F2.5, K02F3.12, K02F3.2, K02F3.9, K02F6.1, K02F6.4, K02F6.5, K02F6.6, K02F6.7, K02F6.8, K02G10.15, K02G10.5, K02H11.9,
K03A11.1, K03A11.5, K03A11.6, K03B4.1, K03B4.6, K03B4.8, K03B4.9, K03B8.11, K03B8.14, K03B8.4, K03B8.6, K03B8.8, K03C7.3, K03D3.14, K03D3.2, K03D3.5, K03D7.8, K03D7.9, K03H1.11, K03H1.9, K03H4.2, K03H6.1, K03H6.4, K03H9.1, K03H9.3,
K04A8.1, K04A8.10, K04A8.2, K04A8.3, K04B12.2, K04C1.2, K04C1.3, K04C2.3, K04C2.5, K04C2.7, K04C2.8, K04D7.6, K04E7.1, K04F1.1, K04F1.8, K04F1.9, K04F10.1, K04F10.2, K04F10.3, K04F10.7, K04G11.1, K04G11.3, K04G2.10, K04G2.12, K04G2.7,
K04G2.9, K04G7.1, K04H4.5, K04H8.2, K04H8.3, K05C4.10, K05C4.3, K05C4.4, K05C4.5, K05C4.7, K05C4.8, K05C4.9, K05D4.9, K05F1.1, K05F1.8, K05F1.9, K05F6.10, K05F6.12, K05F6.4, K05G3.1, K05G3.2, K06A1.2, K06A4.10, K06A4.2, K06A4.6,
K06A4.7, K06A5.2, K06A5.3, K06A9.3, K06B4.15, K06B4.3, K06B4.4, K06B9.2, K06B9.4, K06G5.3, K06H6.2, K06H6.5, K06H6.6, K06H7.1, K06H7.2, K06H7.7, K06H7.8, K07A1.10, K07A1.13, K07A1.17, K07A1.3, K07A1.4, K07A1.5, K07A1.6, K07A12.1,
K07A12.5, K07A12.8, K07A3.3, K07B1.4, K07B1.7, K07B1.8, K07C11.10, K07C11.7, K07C11.8, K07C5.13, K07C5.2, K07C5.3, K07D4.2, K07D4.4, K07D4.5, K07D4.6, K07E1.1, K07E12.2, K07E3.1, K07E3.2, K07E8.1, K07E8.6, K07E8.7, K07F5.12, K07F5.14,
K07F5.15, K07F5.16, K07F5.17, K07F5.6, K07F5.7, K07G5.4, K07G5.5, K07G6.1, K07H8.11, K07H8.2, K07H8.5, K07H8.7, K07H8.8, K07H8.9, K08A2.2, K08B12.1, K08B12.3, K08B4.5, K08B4.7, K08B5.1, K08C7.1, K08C7.4, K08C7.6, K08C9.1, K08C9.10,
K08C9.2, K08C9.5, K08C9.6, K08C9.7, K08C9.9, K08D10.10, K08D10.11, K08D10.13, K08D10.14, K08D10.5, K08D10.9, K08D12.3, K08D12.8, K08D8.1, K08D8.10, K08D8.11, K08D8.12, K08D8.2, K08D8.3, K08D8.5, K08D8.6, K08D8.7, K08D8.9, K08D9.4, K08D9.5,
K08D9.9, K08E3.2, K08E4.2, K08E4.3, K08E4.4, K08E4.7, K08E5.1, K08E5.6, K08E7.4, K08E7.5, K08E7.6, K08F4.12, K08F4.3, K08F4.5, K08F8.7, K08F9.1, K08F9.3, K08F9.4, K08H10.10, K08H10.6, K08H2.10, K08H2.2, K08H2.3, K08H2.4, K08H2.5,
K08H2.7, K09A11.1, K09A9.6, K09A9.8, K09B11.4, K09B11.5, K09B3.1, K09C4.1, K09C4.10, K09C4.2, K09C4.4, K09C4.5, K09C4.6, K09C4.7, K09C4.9, K09C6.1, K09C6.10, K09C6.3, K09C6.6, K09C6.7, K09C6.8, K09C6.9, K09C8.2, K09C8.7, K09C8.8,
K09C8.9, K09D9.1, K09D9.11, K09D9.12, K09D9.3, K09D9.9, K09E2.1, K09E2.2, K09E2.3, K09E3.4, K09E3.7, K09E4.1, K09E4.4, K09E9.1, K09E9.3, K09E9.4, K09E9.7, K09F5.1, K09F5.4, K09F6.10, K09F6.3, K09F6.4, K09F6.5, K09F6.6, K09F6.7,
K09G1.1, K09G1.3, K09H11.10, K09H11.11, K09H11.15, K09H11.4, K09H11.5, K09H11.9, K09H9.1, K09H9.5, K09H9.7, K09H9.8, K09H9.9, K10B2.4, K10B3.5, K10B4.1, K10C2.2, K10C2.6, K10C2.7, K10C2.8, K10C3.4, K10C3.5, K10C8.4, K10C9.1, K10C9.4,
K10C9.7, K10D11.2, K10D11.3, K10D11.4, K10D11.6, K10D11.7, K10D2.8, K10D3.6, K10D3.8, K10D6.3, K10D6.4, K10F12.6, K10G4.10, K10G4.3, K10G6.5, K10G6.9, K10G9.2, K10H10.10, K10H10.12, K10H10.13, K10H10.4, K10H10.5, K10H10.6, K10H10.7, K10H10.9,
K11C4.2, K11D12.11, K11D12.12, K11D12.13, K11D12.6, K11D12.8, K11D2.1, K11D2.4, K11E4.1, K11E4.6, K11E8.7, K11G9.5, K11H12.1, K11H12.10, K11H12.11, K11H12.3, K11H12.4, K11H12.5, K11H12.6, K11H12.7, K11H12.8, K11H12.9, K11H3.2, K11H3.3, K11H3.4,
K11H3.5, K11H3.8, K12B6.11, K12B6.4, K12B6.6, K12B6.8, K12B6.9, K12C11.5, K12C11.6, K12C11.7, K12D12.5, K12D9.1, K12G11.6, K12H4.3, K12H4.5, K12H4.6, K12H4.7, K12H6.10, K12H6.12, K12H6.2, K12H6.4, K12H6.5, K12H6.6, K12H6.7, K12H6.8,
K12H6.9, kal-1, kap-1, kars-1, kat-1, kbp-2, kbp-3, kbp-4, kbrl-1, kcc-1, kcc-2, kcc-3, kcmf-1, kcnl-1, kcnl-2, kcnl-4, kdin-1, kdp-1, kel-1, kel-10, kel-20, kel-3, kel-8, kgb-1, kin-10,
kin-14, kin-15, kin-18, kin-19, kin-2, kin-20, kin-21, kin-23, kin-24, kin-26, kin-3, kin-30, kin-31, kin-32, kin-34, kin-35, kin-36, kin-4, kin-5, kin-6, kin-9, klc-1, klc-2, kle-2, klf-1,
klf-2, klf-3, klo-1, klp-10, klp-11, klp-12, klp-15, klp-16, klp-17, klp-18, klp-19, klp-20, klp-3, klp-6, klp-7, klu-1, klu-2, kmo-1, kmo-2, knl-1, knl-2, knl-3, kola-1, kola-2, kola-3,
kola-4, kpc-1, kqt-1, kreg-1, krr-1, ksr-1, ksr-2, kvs-1, kvs-2, kvs-3, kvs-4, kvs-5, kxd-1, kynu-1, laat-1, lab-1, lab-2, lact-2, lact-3, lact-4, lact-5, lact-6, lact-7, lact-8, lact-9,
lad-2, lag-1, lam-1, lam-2, lam-3, lap-2, larp-1, larp-5, lars-1, lars-2, lat-1, lat-2, latd-1, lbp-1, lbp-2, lbp-3, lbp-4, lbp-5, lbp-6, lbp-7, lbp-8, lbp-9, lcmt-1, ldb-1, ldh-1,
ldp-1, lec-1, lec-10, lec-11, lec-12, lec-2, lec-3, lec-5, lec-6, lec-8, lec-9, lect-2, lelo-1, lelo-2, lelo-3, lelo-4, lem-2, lem-4, leo-1, lep-2, let-2, let-23, let-268, let-355, let-363,
let-383, let-391, let-4, let-413, let-418, let-49, let-504, let-522, let-526, let-60, let-607, let-611, let-653, let-70, let-711, let-716, let-756, let-765, let-767, let-805, let-92, let-99, letm-1, lev-1, lev-10,
lev-11, lev-8, lev-9, lex-1, lfe-2, lfi-1, lgc-1, lgc-11, lgc-13, lgc-14, lgc-15, lgc-16, lgc-17, lgc-18, lgc-19, lgc-20, lgc-21, lgc-22, lgc-23, lgc-24, lgc-25, lgc-26, lgc-27, lgc-28, lgc-29,
lgc-30, lgc-31, lgc-33, lgc-34, lgc-35, lgc-37, lgc-38, lgc-39, lgc-4, lgc-40, lgc-42, lgc-44, lgc-47, lgc-48, lgc-49, lgc-5, lgc-50, lgc-51, lgc-52, lgc-53, lgc-54, lgc-55, lgc-56, lgc-57, lgc-58,
lgc-6, lgc-7, lgc-8, lgc-9, lge-1, lgg-1, lgmn-1, lgx-1, lhfp-4, lhgd-1, lhpp-1, lid-1, lido-1, lido-10, lido-12, lido-14, lido-15, lido-16, lido-17, lido-18, lido-3, lido-5, lido-6, lido-7, lido-8,
lido-9, lim-4, lim-7, lim-8, lim-9, lin-1, lin-10, lin-11, lin-12, lin-13, lin-14, lin-15A, lin-15B, lin-17, lin-18, lin-22, lin-23, lin-24, lin-25, lin-26, lin-28, lin-29, lin-3, lin-32, lin-33,
lin-35, lin-36, lin-38, lin-39, lin-40, lin-42, lin-44, lin-45, lin-46, lin-48, lin-49, lin-5, lin-52, lin-53, lin-54, lin-59, lin-61, lin-65, lin-66, lin-8, lin-9, linc-1, linc-121, linc-29, linc-4,
linc-97, lip-1, lipl-1, lipl-3, lipl-4, lipl-5, lipl-7, lipl-8, lips-1, lips-10, lips-12, lips-15, lips-17, lips-2, lips-6, lips-7, lips-8, lips-9, lipt-1, lir-1, lir-2, lis-1, lit-1, lite-1, lmbr-1,
lmd-1, lmd-2, lmd-3, lmd-4, lmd-5, lmn-1, lmp-1, lmp-2, lmtr-2, lmtr-3, lmtr-5, lnkn-1, lntl-1, lon-1, lon-2, lon-3, lon-8, lonp-1, lonp-2, lotr-1, lov-1, lpd-2, lpd-3, lpd-5, lpd-6
